Organism: Homo sapiens
Source: DisGeNET, all sources
Class: Neoplastic Process

Score 0.1 to 0.3 (1):
CD19

Score below 0.1, mostly text-mined (13):
- CD22 (CD22 molecule)
- ARR3 (arrestin 3)
- CASR (calcium sensing receptor)
- CXADR (CXADR cell adhesion molecule)
- PRKAR1A (protein kinase cAMP-dependent type I regulatory subunit alpha)
- SPG7 (SPG7 matrix AAA peptidase subunit, paraplegin)
- NR1I3 (nuclear receptor subfamily 1 group I member 3)
- TRIM13 (tripartite motif containing 13)
- CXADRP1 (CXADR pseudogene 1)
- CSF3 (colony stimulating factor 3)
- KMT2A (lysine methyltransferase 2A)
- SCT (secretin)
- ACD (ACD shelterin complex subunit and telomerase recruitment factor)

Disease: Refractory Acute Lymphoblastic Leukemia
UMLS: C4521228
